Organism: Rattus norvegicus
Source: Alliance of Genome Resources disease annotations
Evidence codes: IEA electronic annotation

Associated genes (2):
- Actl9 (actin-like 9): implicated via orthology, IEA based on ACTL9 (Hsa)
- Actl9b (actin-like 9b): implicated via orthology, IEA based on ACTL9 (Hsa)

Disease: spermatogenic failure 53
A spermatogenic failure characterized by infertility resulting from absence of oocyte activation and ultrastructural abnormalities of the sperm head that has material basis in homozygous or compound heterozygous mutation in the ACTL9 gene on chromosome 19p13.2.
Identifier: DOID:0112279
Synonyms: SPGF53
Parent terms: is a autosomal recessive disease; is a spermatogenic failure
